Organism: Mus musculus
Source: miEAA, MNDR mature

microRNAs (5):
- mmu-let-7a-5p
- mmu-miR-127-3p
- mmu-miR-221-3p
- mmu-miR-487b-3p
- mmu-miR-99a-5p

microRNA set: Sleep Deprivation
